dorsal anterior lateral line ganglion
Danio rerio, ZFIN single-gene phenotypes, by affected structure or process

Identifier: ZFA:0001312
Synonyms: anterodorsal lateral line ganglion
Parent terms: is a anatomical entity; is a anterior lateral line ganglion
Aspect: zebrafish anatomy

Genes whose perturbation gives this phenotype (1):
- cdh6 (cadherin 6): (decreased size) WT + MO3-cdh6 ZDB-PUB-110602-10; (elongated) WT + MO3-cdh6 ZDB-PUB-110602-10
